# spermatogenic failure 3

Organism: Xenopus laevis
Source: Alliance of Genome Resources disease annotations
Evidence codes: IEA electronic annotation

A spermatogenic failure that is characterized by autosomal dominant inheritance of nonobstructive asthenozoospermia that has material basis in heterozygous mutation in the SLC26A8 gene on chromosome 6p21.

Associated genes (2):
- srsf6.L (serine/arginine-rich splicing factor 6 L homeolog): implicated via orthology, IEA based on SRSF6 (Hsa)
- srsf6.S (serine/arginine-rich splicing factor 6 S homeolog): implicated via orthology, IEA based on SRSF6 (Hsa)

Identifier: DOID:0070168
Synonyms: non-obstructive azoospermia; nonobstructive azoospermia; SPGF3
Parent terms: is a autosomal dominant disease; is a spermatogenic failure; is a azoospermia
